VEGFR2 mediated vascular permeability
Homo sapiens, Harmonizome dataset Reactome Pathways 2014

Link: http://www.reactome.org/PathwayBrowser/#/R-HSA-5218920
Set type: pathway

Genes (26):
AKT2 THEM4 CAV1 AKT1 VAV1 PDPK1 CTNND1 NOS3 PAK1 HSP90AA1 JUP RAC1 PAK3 MAPKAP1 MTOR CDH5 CTNNA1 PAK2 MLST8 CALM1 TRIB3 VAV2 AKT3 RICTOR CTNNB1
VAV3
